skeletal muscle (part 1 of 4)
Mus musculus, Alliance of Genome Resources curated wild-type expression

Identifier: EMAPA:35988
Parent terms: part of skeletal musculature
Child terms with annotated genes: pectoral girdle and thoracic body wall muscle (82); tongue muscle (453); rectus abdominis (4); transversus abdominis (4); axial muscle (136); latissimus dorsi (10); pelvic girdle muscle (19); digastric (2); masseter (38); mylohyoid (10); sternomastoid (7); temporalis (12); pterygoid (5); skeletal muscle tissue (307); oblique abdominal muscle (6); orbicularis oculi (1); limb muscle (747); neck muscle (24); cleidocephalicus muscle (2); tail muscle (3)
Aspect: anatomical structure
Further genes annotated only to more specific terms: 864

Genes expressed here (2319):
- Npy1r: (TS28, northern) PMID:8530415
- Pdlim5: (TS23, immunohistochemistry) PMID:16549780
- Supt6: (TS28, northern) PMID:8786132
- Lmbr1: (TS28, RT-PCR)
- Camk2b (calcium/calmodulin-dependent protein kinase II, beta): (TS28, RT-PCR)
- Plod3: (TS28, immunohistochemistry) PMID:16996725
- Inppl1: (TS28, RT-PCR) PMID:10610720
- Ptprd: (TS24, RNA in situ) PMID:9784606; (TS22, RNA in situ) PMID:9784606
- Trpm2: (TS22, RNA in situ) PMID:12466854
- Chuk: (TS28, RT-PCR)
- Paxbp1: (TS22, RNA in situ) PMID:12466854
- H2-T27: (TS28, RT-PCR) PMID:18416856
- Mib1: (TS28, northern) PMID:16061358
- Rhobtb3 (Rho-related BTB domain containing 3): (TS28, northern) PMID:12426103
- Tob2: (TS26, RNA in situ) PMID:10940559; (TS28, northern) PMID:10940559
- Col6a5: (TS27, RT-PCR) PMID:18276594; (TS28, RT-PCR) PMID:18276594
- Tnfrsf12a: (TS28, northern) PMID:10551889
- E4f1: (TS28, northern) PMID:9530632
- Hoxa3: (TS28, RT-PCR)
- Kcnj3: (TS28, RT-PCR)
- Cnot2: (TS28, western) PMID:21741365
- Suclg1 (succinate-CoA ligase, GDP-forming, alpha subunit): (TS22, RNA in situ) PMID:17626619
- Igdcc3: (TS28, RT-PCR) PMID:9922388
- Pkd2: (TS24, immunohistochemistry) PMID:10409293; (TS20, RNA in situ) PMID:10781953; 1 more
- Suv39h1: (TS28, northern) PMID:11094092
- Palld (palladin, cytoskeletal associated protein): (TS22, RNA in situ) PMID:18924229; (TS28, western) PMID:19730728; 4 more
- S100a1: (TS28, northern) PMID:11108964
- Cyp27a1: (TS28, RT-PCR) PMID:12745259
- Tmem50b: (TS28, RT-PCR) PMID:18541381
- Cyp20a1: (TS28, RT-PCR) PMID:12745259
- Clcn3: (TS28, northern) PMID:7665160
- Chrd: (TS28, northern) PMID:11401399
- Fzd10: (TS28, RT-PCR)
- Akt1: (TS27, western) PMID:16287854; (TS28, RT-PCR) PMID:12783884; 2 more
- Abcb10: (TS21, RNA in situ) PMID:10835348
- Slc6a11: (TS28, RT-PCR)
- Dcpp1: (TS28, RT-PCR) PMID:16239302
- Uaca (uveal autoantigen with coiled-coil domains and ankyrin repeats): (TS28, northern) PMID:12761289
- Dohh: (TS24, RNA in situ) PMID:15226823
- Msrb2: (TS28, western) PMID:24191262
- Sfn: (TS28, RT-PCR) PMID:21574244
- Plod2: (TS28, RT-PCR) PMID:11157981; (TS28, immunohistochemistry) PMID:16996725
- Tcea3: (TS28, northern) PMID:9685180
- Nrg1: (TS26, RNA in situ) PMID:9342050; (TS20, RNA in situ) PMID:9342050; 1 more
- Brca1: (TS28, RT-PCR)
- Myo9b (myosin IXb): (TS28, RT-PCR) PMID:10580159
- Wnt7a: (TS28, RT-PCR)
- Usp25 (ubiquitin specific peptidase 25): (TS28, RT-PCR) PMID:25313962; (TS28, northern) PMID:10644437
- Etv4: (TS23, RNA in situ) PMID:9285689; (TS28, northern) PMID:9285689
- Abcc12: (TS28, RT-PCR) PMID:12801629
- Pml: (TS28, RT-PCR); (TS28, northern) PMID:8563172
- Ace: (TS28, RT-PCR)
- Pgk1 (phosphoglycerate kinase 1): (TS28, northern) PMID:8156917; (TS22, RNA in situ) PMID:17626619
- Jam3: (TS28, RT-PCR) PMID:16914739
- Ttc8 (tetratricopeptide repeat domain 8): (TS28, RT-PCR) PMID:25776555
- Nme2: (TS26, RNA in situ) PMID:10452942; (TS28, northern) PMID:12383506; 2 more
- Nobox (NOBOX oogenesis homeobox): (TS28, northern) PMID:8855241
- Dact3: (TS28, northern) PMID:16881060
- Fpgs: (TS28, RT-PCR)
- Tnc (tenascin C): (TS28, northern) PMID:1717349; (TS25, northern) PMID:1717349
- Qsox1: (TS24, immunohistochemistry) PMID:18034316; (TS21, immunohistochemistry) PMID:18034316; 1 more
- Itga7: (TS21, RNA in situ) PMID:9019241; (TS28, RT-PCR)
- Immt: (TS26, RT-PCR) PMID:26586428
- Gad1: (TS28, RT-PCR); (TS28, RT-PCR) PMID:25322942
- Negr1: (TS20, RNA in situ) PMID:39349721
- Cyb561: (TS28, northern) PMID:9778036
- Slco5a1: (TS28, RT-PCR) PMID:19043588
- H2-T22: (TS28, RT-PCR) PMID:18416856
- Lamb3: (TS28, RT-PCR)
- Alas2: (TS28, RT-PCR)
- Nfe2l2: (TS28, northern) PMID:8943040
- Vegfc: (TS28, northern) PMID:9012504
- Klf2: (TS28, northern) PMID:7565748
- Ubash3a: (TS22, RNA in situ) PMID:12466854
- Psg17 (pregnancy specific beta-1-glycoprotein 17): (TS28, RT-PCR) PMID:8618851
- Trp53: (TS28, RT-PCR); (TS22, RNA in situ) PMID:9651526
- Fibin: (TS28, RT-PCR) PMID:21615908
- Abt1: (TS28, northern) PMID:10648625
- Ramp3: (TS28, northern) PMID:10854696
- Uri1 (URI1, prefoldin-like chaperone): (TS28, immunohistochemistry) PMID:9878255
- Scarb1: (TS28, RT-PCR) PMID:15265030
- Plpp7: (TS25, RT-PCR) PMID:33514739; (TS23, RT-PCR) PMID:33514739; 1 more
- Sqstm1: (TS28, western) PMID:33222586; (TS28, RT-PCR)
- Clca4a: (TS28, RT-PCR) PMID:19210762
- Ripply3: (TS22, RNA in situ) PMID:12466854
- Sh3gl1: (TS28, northern) PMID:10816441
- Sfrp4: (TS28, northern) PMID:17943183
- Fnta: (TS28, RT-PCR)
- Tnnt3: (TS27, RT-PCR) PMID:16124007; (TS26, RT-PCR) PMID:16124007; 4 more
- Cd99l2: (TS28, RT-PCR) PMID:12706889; (TS28, RNA in situ) PMID:12706889; 2 more
- Rnf11: (TS28, RT-PCR) PMID:21574244; (TS28, northern) PMID:10673045
- Adamts4: (TS28, RT-PCR)
- Srsf10: (TS26, RT-PCR) PMID:26586428
- Chrng (cholinergic receptor, nicotinic, gamma polypeptide): (TS22, RNA in situ) PMID:18252226
- Grik5: (TS28, RT-PCR)
- Polr2a: (TS20, western) PMID:20940258
- Nfic: (TS28, northern) PMID:9056636; (TS22, RNA in situ) PMID:9056636; 1 more
- Csf1: (TS28, RT-PCR) PMID:20504948
- Mmrn2: (TS27, RT-PCR) PMID:14996434; (TS28, RT-PCR) PMID:14996434
- Irf6: (TS28, RT-PCR) PMID:21574244
- Pxn: (TS28, immunohistochemistry) PMID:28153048; (TS28, RT-PCR) PMID:9712867; 2 more
- Bcl2: (TS28, RT-PCR)
- Hoxc6: (TS28, RT-PCR)
- Hunk: (TS22, RNA in situ) PMID:12466854
- Sirt1: (TS28, northern) PMID:12482959
- Hif1an: (TS28, western) PMID:20399150
- Clcn1: (TS28, northern) PMID:17335846; (TS27, RT-PCR) PMID:22846424; 3 more
- Mmrn1 (multimerin 1): (TS28, RT-PCR) PMID:14996434; (TS27, RT-PCR) PMID:14996434
- Tspo: (TS28, RT-PCR) PMID:14630713
- Lmo4: (TS28, northern) PMID:9736723
- Kcnh7: (TS28, RNase protection) PMID:14643686
- Phactr3: (TS28, northern) PMID:16974080
- Jun: (TS28, RT-PCR)
- Pcyt1a: (TS28, northern) PMID:12842190
- H2-D1: (TS28, RT-PCR); (TS28, RT-PCR) PMID:18416856
- Cdh15: (TS20, RNA in situ) PMID:8404540; (TS26, immunohistochemistry) PMID:7881128; 4 more
- Sgce: (TS28, northern) PMID:10757814
- Cfi: (TS28, RT-PCR)
- Fzd5: (TS24, RNA in situ) PMID:15226823
- Prkar1a: (TS21, RNA in situ) PMID:8794865
- Ppard: (TS28, RT-PCR)
- Pcnt: (TS28, northern) PMID:17084386
- Slc6a9: (TS28, RT-PCR); (TS28, knock-in reporter)
- Rtn2: (TS28, northern) PMID:9530622; (TS27, RNA in situ) PMID:14664809; 1 more
- Msi2: (TS28, northern) PMID:11588182
- Ccl9: (TS28, RT-PCR)
- Cdc25a: (TS28, northern) PMID:7635051
- Cyp2d26 (cytochrome P450, family 2, subfamily d, polypeptide 26): (TS28, RT-PCR) PMID:12745259
- Dyrk2: (TS28, northern) PMID:11159515
- Fli1: (TS22, RNA in situ) PMID:12466854
- Arx (aristaless related homeobox): (TS26, knock-in reporter) PMID:17932502
- Tpp1: (TS28, RT-PCR)
- Fhl1: (TS24, RNA in situ) PMID:15226823; (TS28, northern) PMID:10906474
- Srrt (serrate RNA effector molecule homolog (Arabidopsis)): (TS28, northern) PMID:18086880; (TS28, RT-PCR) PMID:18086880
- Dok7: (TS28, northern) PMID:9032278
- Braf: (TS28, RT-PCR); (TS24, northern) PMID:1690378
- Dync1i1: (TS21, RNA in situ) PMID:10049579
- Kat2a: (TS28, northern) PMID:9742083
- Skint7: (TS28, RT-PCR) PMID:18408721
- Smyd5: (TS28, RT-PCR) PMID:20305823
- Bmpr1a: (TS28, northern) PMID:7750489
- Anxa5: (TS28, RT-PCR)
- Fasl: (TS28, RT-PCR)
- Cyp26a1: (TS28, RT-PCR) PMID:12745259
- Pknox2: (TS28, northern) PMID:12412021
- Aspn: (TS28, northern) PMID:11152695
- Nubp1: (TS28, northern) PMID:10486206
- Crybg1: (TS25, RNA in situ) PMID:9716656; (TS23, RNA in situ) PMID:9716656; 1 more
- Syt13: (TS28, RT-PCR) PMID:11171101
- Acvrl1: (TS28, RT-PCR); (TS28, knock-in reporter)
- Greb1: (TS24, RNA in situ) PMID:15226823
- Lrp5: (TS28, RT-PCR)
- Eno1: (TS24, RNA in situ) PMID:15226823; (TS22, RNA in situ) PMID:17626619
- Dclk1: (TS22, RNA in situ) PMID:16869982
- Ppp1r14b: (TS25, RNA in situ) PMID:8670283; (TS28, northern) PMID:8670283
- Cdr1os (cerebellar degeneration related antigen 1, opposite strand): (TS28, RT-PCR) PMID:29887379
- Dll4: (TS28, northern) PMID:10837024
- Skint9: (TS28, RT-PCR) PMID:18408721
- Trpc5: (TS27, RT-PCR) PMID:22411552
- Olig3: (TS28, northern) PMID:11091082
- Amigo3: (TS28, RT-PCR) PMID:12629050
- Igf2os: (TS26, northern) PMID:8398118
- Rnaseh2b: (TS21, immunohistochemistry) PMID:22579044
- Prelp: (TS28, northern) PMID:11731272
- Hlx: (TS28, RNase protection) PMID:1672660
- Mapk7: (TS28, northern) PMID:12093914
- Katnal1: (TS28, RT-PCR) PMID:30448058
- Pde7a: (TS28, RT-PCR) PMID:11027622
- Atrnl1: (TS28, northern) PMID:14531729
- Pms1: (TS28, northern) PMID:9500552
- Chrnd: (TS22, RNA in situ) PMID:18252226
- Boc: (TS25, RNA in situ) PMID:11891987; (TS23, RNA in situ) PMID:11891987; 1 more
- Phyhip: (TS28, northern) PMID:10686344; (TS26, northern) PMID:10686344; 1 more
- Abhd1: (TS28, RT-PCR) PMID:11922611
- Myoz1: (TS28, northern) PMID:11114196; (TS23, RNA in situ) PMID:11114196; 1 more
- Dcun1d1: (TS28, northern) PMID:10777668
- Nppa: (TS28, northern) PMID:15541368; (TS24, RT-PCR) PMID:9004034
- Pafah1b3: (TS28, RT-PCR)
- Hipk2: (TS24, RNA in situ) PMID:11798164; (TS28, northern) PMID:11078605
- Nf1: (TS28, RT-PCR) PMID:28934393; (TS28, RT-PCR)
- Tfap2b: (TS28, RT-PCR) PMID:7555706
- St6gal1: (TS28, RT-PCR) PMID:12966079
- Atf3: (TS28, RT-PCR)
- Tceal3: (TS24, RNA in situ) PMID:15226823
- Kras (Kras proto-oncogene, GTPase): (TS28, immunohistochemistry) PMID:9362444; (TS28, RT-PCR)
- Mir344b (microRNA 344b): (TS28, RT-PCR) PMID:27034842
- Ccdc126: (TS24, RNA in situ) PMID:15226823
- Myom1: (TS28, immunohistochemistry) PMID:22562206; (TS26, western) PMID:10744711; 5 more
- H2-Q7: (TS28, RT-PCR) PMID:18416856
- Mcm7: (TS28, RT-PCR)
- Tagln2: (TS28, northern) PMID:12049783
- Jdp2 (Jun dimerization protein 2): (TS28, northern) PMID:11231009
- Pmf1: (TS24, RNA in situ) PMID:15226823
- Atp6v1g1: (TS28, northern) PMID:12527205; (TS28, northern) PMID:12133826
- Idh3b (isocitrate dehydrogenase 3 (NAD+) beta): (TS22, RNA in situ) PMID:17626619
- Ptn: (TS28, RT-PCR); (TS28, RT-PCR) PMID:9325176
- Stat3: (TS28, RT-PCR)
- Pik3cb (phosphatidylinositol-4,5-bisphosphate 3-kinase catalytic subunit beta): (TS28, northern) PMID:11919689
- Zfp185: (TS28, northern) PMID:8828036
- Ccr7: (TS28, RT-PCR)
- Fxn: (TS28, northern) PMID:9241270
- Xirp1: (TS28, northern) PMID:10021346; (TS28, immunohistochemistry) PMID:17855775
- Rgmb: (TS27, northern) PMID:14749425
- Ppp1r9a: (TS28, northern) PMID:12840045
- Fbxo25: (TS28, northern) PMID:16278047
- Tubb2b: (TS28, RT-PCR) PMID:20466094
- Wnt5b: (TS28, RT-PCR)
- Ppm1f: (TS28, RT-PCR); (TS28, knock-in reporter)
- Cbx5: (TS28, knock-in reporter) PMID:22670227
- Fabp5: (TS24, RNA in situ) PMID:15226823
- Myh6: (TS24, RT-PCR) PMID:9004034
- Mbnl1: (TS28, northern) PMID:12915312; (TS27, western) PMID:22846424; 1 more
- Cln8: (TS28, RT-PCR) PMID:15826318
- Gdf15: (TS28, RT-PCR) PMID:10524241
- Skint11: (TS28, RT-PCR) PMID:18408721
- Mir3099 (microRNA 3099): (TS28, RT-PCR) PMID:21466694
- Kat2b: (TS28, northern) PMID:9742083
- Lmf1: (TS23, RNA in situ) PMID:25302068; (TS20, RNA in situ) PMID:25302068
- Hspa4l: (TS28, RT-PCR)
- Foxp1: (TS28, northern) PMID:11358962
- Ivd: (TS28, western) PMID:35727412
- Brca2: (TS28, RT-PCR)
- Usp17la: (TS28, RT-PCR)
- Cryaa: (TS22, RNA in situ) PMID:12466854
- Mmp17: (TS28, knock-in reporter); (TS28, RT-PCR)
- Bcs1l: (TS26, immunohistochemistry) PMID:17049929; (TS27, immunohistochemistry) PMID:17049929
- Man2a2: (TS24, RNA in situ) PMID:15226823
- Ercc1: (TS28, western) PMID:20407824; (TS28, northern) PMID:20407824
- Cacna2d3: (TS28, RT-PCR)
- Sfmbt1 (Scm-like with four mbt domains 1): (TS28, northern) PMID:10806358
- Ccr1l1: (TS28, RT-PCR)
- Mtmr2: (TS28, knock-in reporter); (TS28, RT-PCR)
- Lman1: (TS28, immunohistochemistry) PMID:25208654
- Gsn: (TS28, western) PMID:9819354
- Klf10: (TS28, RT-PCR) PMID:20201061; (TS20, RT-PCR) PMID:20201061; 2 more
- Slc1a1: (TS28, RT-PCR)
- Sirt6: (TS28, northern) PMID:15795229
- Ssc5d: (TS28, RT-PCR) PMID:21217009
- Hmgn5: (TS28, northern) PMID:10692437
- Pnn: (TS28, northern) PMID:16427813; (TS23, immunohistochemistry) PMID:16427813; 1 more
- Dicer1: (TS28, RT-PCR) PMID:11889553; (TS28, northern) PMID:11889553; 1 more
- Fkbp8: (TS28, western) PMID:25077969
- Hoxa7: (TS28, RT-PCR)
- Col6a3: (TS25, immunohistochemistry) PMID:24563484
- Ass-ps2: (TS27, RT-PCR) PMID:25940086
- Mapk9: (TS28, northern) PMID:10230788
- Agpat5: (TS24, RNA in situ) PMID:15226823
- Zrsr2: (TS28, RT-PCR)
- Tgif2: (TS27, RT-PCR) PMID:15749073; (TS26, RT-PCR) PMID:15749073; 1 more
- Igfbp4: (TS28, northern) PMID:7529732
- Mir344c: (TS28, RT-PCR) PMID:27034842
- Celsr2: (TS28, RT-PCR)
- Foxo4: (TS23, RNA in situ) PMID:10880363; (TS28, northern) PMID:10880363
- Extl1: (TS28, northern) PMID:10878610
- Myb: (TS24, RNA in situ) PMID:15226823
- P3h2: (TS28, northern) PMID:19652424
- Jph1: (TS28, northern) PMID:15541368; (TS28, northern) PMID:10949023; 1 more
- Tff3: (TS28, RT-PCR)
- Tcf15: (TS28, northern) PMID:7597044; (TS28, northern) PMID:7729571
- Kremen1 (kringle containing transmembrane protein 1): (TS28, RT-PCR) PMID:12421700; (TS28, northern) PMID:11267660
- Cfap126: (TS28, RT-PCR) PMID:22153975
- Hey2: (TS28, northern) PMID:10692439
- Katna1: (TS28, RT-PCR) PMID:30448058
- Als2: (TS28, western) PMID:18558633
- Tox2: (TS28, RT-PCR) PMID:15496829
- Pepd: (TS28, RT-PCR)
- Ntf3: (TS25, knock-in reporter) PMID:8982156
- Tacc2: (TS28, northern) PMID:11847113
- Foxc1: (TS27, northern) PMID:8798505; (TS28, northern) PMID:8798505; 1 more
- Dst: (TS28, northern) PMID:8954775; (TS22, RNA in situ) PMID:11514586; 1 more
- Itgb4: (TS28, RT-PCR)
- Ezh2: (TS28, RT-PCR); (TS28, RT-PCR) PMID:19818710; 3 more
- Ezh1: (TS25, RNase protection) PMID:9214638; (TS21, RNase protection) PMID:9214638; 1 more
- Cd2: (TS28, RT-PCR)
- Nos3: (TS28, RT-PCR) PMID:15142832; (TS28, RT-PCR)
- Dixdc1: (TS28, northern) PMID:15857680; (TS28, western) PMID:18629627; 1 more
- Ncoa2: (TS28, RT-PCR) PMID:19043588; (TS28, northern) PMID:19043588
- Sema3f: (TS28, northern) PMID:9875739
- Ak2: (TS28, western) PMID:24587121; (TS28, RT-PCR) PMID:24587121; 1 more
- Arhgdib: (TS28, northern) PMID:7512369
- Slc19a1: (TS22, RNA in situ) PMID:12466854
- Itgb1: (TS28, RT-PCR)
- Hectd1: (TS28, knock-in reporter) PMID:31301385
- Pfpl (pore forming protein-like): (TS28, northern) PMID:10885754
- Yipf7: (TS28, immunohistochemistry) PMID:25208654
- Atp6v0d2: (TS28, RT-PCR) PMID:12963731
- Meis2: (TS28, northern) PMID:8950991
- Gabra3: (TS28, RT-PCR)
- Stat5a: (TS28, RT-PCR)
- Egf: (TS28, RT-PCR)
- Fabp3: (TS28, RT-PCR); (TS28, northern) PMID:7956838
- Adgre1: (TS28, immunohistochemistry) PMID:23499552
- Sult2b1: (TS28, RT-PCR) PMID:12639899
- Gipc3: (TS28, RT-PCR) PMID:11836631
- Cox7a2: (TS28, northern) PMID:9615220
- Rcan1: (TS28, RT-PCR) PMID:11080588; (TS28, northern) PMID:11231093
- Tmsb15l: (TS28, RT-PCR) PMID:19233202
- Pot1a: (TS28, RT-PCR) PMID:16839876
- Kcnj5: (TS28, RT-PCR)
- Atp2a2: (TS27, RT-PCR) PMID:22411552; (TS26, northern) PMID:16124007
- Myh7 (myosin, heavy polypeptide 7, cardiac muscle, beta): (TS26, RT-PCR) PMID:16124007; (TS20, RNA in situ) PMID:2211821; 6 more
- Retreg2: (TS28, northern) PMID:19838196
- Fermt1 (fermitin family member 1): (TS28, RT-PCR) PMID:16876785; (TS28, northern) PMID:16876785
- Pomt2: (TS28, northern) PMID:15383666; (TS28, RT-PCR) PMID:18490429; 1 more
- B4galt1: (TS28, northern) PMID:11145975
- Gpr6: (TS28, RT-PCR) PMID:14592418; (TS28, northern) PMID:14592418
- Ssh3: (TS28, northern) PMID:14531860
- Adgrl4: (TS26, knock-in reporter) PMID:28806758
- Prox1: (TS23, RNA in situ) PMID:7908825; (TS22, RNA in situ) PMID:7908825
- Ccnt1: (TS20, western) PMID:20940258; (TS28, western) PMID:19364821
- Zfp24: (TS21, RNA in situ) PMID:18096443; (TS23, RNA in situ) PMID:18096443; 2 more
- Map7: (TS26, RNA in situ) PMID:9745708
- Hdac9: (TS20, RNA in situ) PMID:11390982; (TS28, northern) PMID:11390982; 1 more
- Skint4 (selection and upkeep of intraepithelial T cells 4): (TS28, RT-PCR) PMID:18408721
- Slc16a2: (TS28, northern) PMID:9545634
- Fhl3: (TS28, northern) PMID:10906474
- Ptk7: (TS28, northern) PMID:15019986
- Ube2h: (TS28, RT-PCR)
- Orc2: (TS28, northern) PMID:8808289
- Edf1: (TS28, northern) PMID:11587857
- Abcg1: (TS28, RT-PCR)
- Elmod1: (TS28, northern) PMID:22558334
- Atr: (TS28, northern) PMID:8843195
- Ddx3x: (TS28, RT-PCR); (TS28, northern) PMID:8948440; 1 more
- Chrnb1: (TS22, RNA in situ) PMID:18252226
- 4933409K07Rik: (TS28, RT-PCR) PMID:16901643
- Drosha: (TS28, RT-PCR) PMID:12191433; (TS28, RT-PCR) PMID:18381897; 1 more
- Pdgfc: (TS21, RNA in situ) PMID:10960785; (TS22, RNA in situ) PMID:10960785; 1 more
- Ltbp1: (TS28, northern) PMID:12711389
- Pdlim1: (TS28, RT-PCR) PMID:11596114
- Sstr4: (TS28, RT-PCR)
- Ccr5: (TS28, RT-PCR)
- Nme1: (TS28, northern) PMID:9881672; (TS28, northern) PMID:12383506; 1 more
- Spred2: (TS21, knock-in reporter) PMID:20882678; (TS20, knock-in reporter) PMID:20882678
- Notch4: (TS28, RT-PCR); (TS28, RT-PCR) PMID:28077597; 1 more
- Kidins220: (TS28, RT-PCR) PMID:26083449
- Nos1 (nitric oxide synthase 1, neuronal): (TS28, RT-PCR) PMID:15142832
- Inpp5b (inositol polyphosphate-5-phosphatase B): (TS28, northern) PMID:9593760
- Adgrg1: (TS28, western) PMID:18378689
- Cand2: (TS28, northern) PMID:12207886; (TS28, western) PMID:12207886
- Ccr6: (TS28, RT-PCR)
- Arfgap2: (TS24, RNA in situ) PMID:15226823
- Adora2a (adenosine A2a receptor): (TS28, RT-PCR)
- H2-DMa (histocompatibility 2, class II, locus DMa): (TS28, RT-PCR)
- Map3k5: (TS28, northern) PMID:9367868; (TS28, western) PMID:19033661
- Tmprss15: (TS22, RNA in situ) PMID:12466854
- Fem1a: (TS28, northern) PMID:9828124
- Tcf21: (TS21, knock-in reporter) PMID:10944221
- Nisch: (TS28, northern) PMID:11121431
- Vegfb: (TS20, immunohistochemistry) PMID:10340753; (TS22, immunohistochemistry) PMID:10340753; 9 more
- Rpsa: (TS28, RT-PCR)
- Sox10: (TS28, northern) PMID:10077527; (TS28, RNA in situ) PMID:20830809
- Ppm1g: (TS28, RT-PCR); (TS28, northern) PMID:8649829; 1 more
- Pomt1: (TS28, western) PMID:17456771; (TS28, northern) PMID:15383666; 2 more
- Ltbr: (TS28, RT-PCR)
- Mecp2: (TS28, northern) PMID:11809720
- Plpp3: (TS21, knock-in reporter) PMID:19123136
- Mtmr1: (TS28, knock-in reporter); (TS28, RT-PCR)
- Avpr1b (arginine vasopressin receptor 1B): (TS28, RT-PCR)
- Akr1b1: (TS28, northern) PMID:7851421
- Spry1: (TS28, northern) PMID:10498682
- Dlg1: (TS28, northern) PMID:18618587
- Gabpb1: (TS28, RT-PCR) PMID:15656975; (TS28, northern) PMID:15656975
- Elavl2: (TS28, RT-PCR); (TS28, northern) PMID:9763509
- Lyn (Lyn proto-oncogene, Src family tyrosine kinase): (TS28, RT-PCR)
- Jmy: (TS27, RT-PCR) PMID:25940086
- Zfp36l1: (TS28, RT-PCR)
- Tbata: (TS28, RT-PCR) PMID:11196687
- Sart3: (TS28, northern) PMID:10761712
- Acads: (TS28, northern) PMID:10754102; (TS28, western) PMID:35727412
- Pcid2: (TS24, RNA in situ) PMID:15226823
- Stim2: (TS27, RT-PCR) PMID:22411552
- Paqr7: (TS28, RT-PCR) PMID:21574244
- Zfp106: (TS23, RNA in situ) PMID:27418600; (TS20, RNA in situ) PMID:27418600; 5 more
- Sult2a1: (TS28, RT-PCR) PMID:12639899
- Actc1: (TS22, RNA in situ) PMID:9682978; (TS22, RNA in situ) PMID:8631987; 10 more
- mt-Nd3: (TS28, RT-PCR)
- Qrich1: (TS28, RT-PCR) PMID:30281152
- Dstn: (TS28, western) PMID:15649475
- Srms: (TS28, RT-PCR)
- Tuba8: (TS28, RT-PCR) PMID:28388629; (TS28, RT-PCR) PMID:20466094
- Fermt3: (TS28, northern) PMID:16876785; (TS28, western) PMID:16876785; 1 more
- Plagl1 (pleiomorphic adenoma gene-like 1): (TS28, RT-PCR) PMID:10757814; (TS21, knock-in reporter) PMID:15647320; 2 more
- Csrp3: (TS28, RNA in situ) PMID:9039266; (TS20, RNA in situ) PMID:9382869; 4 more
- Cdk16: (TS28, northern) PMID:1437147
- Spry2: (TS28, northern) PMID:10498682; (TS28, northern) PMID:10074434
- Sdr9c7: (TS28, northern) PMID:12234675
- Avpr1a (arginine vasopressin receptor 1A): (TS28, RT-PCR)
- Ssb: (TS28, northern) PMID:16449655
- Nt5c3: (TS21, RNA in situ) PMID:11180800; (TS28, immunohistochemistry) PMID:11180800; 1 more
- Ocrl: (TS28, northern) PMID:9593760
- Rian: (TS24, RNA in situ) PMID:21855964; (TS23, RNA in situ) PMID:21855964; 3 more
- Myot: (TS24, RNA in situ) PMID:11335118; (TS21, RNA in situ) PMID:11335118
- Atp6v0a4: (TS28, RT-PCR) PMID:17971301
- Htr7: (TS28, knock-in reporter); (TS28, RT-PCR)
- Gdnf: (TS28, RT-PCR); (TS21, RNA in situ) PMID:8657308
- Cybb: (TS28, RT-PCR)
- Il11ra2: (TS28, northern) PMID:8662802
- Cmya5: (TS23, RNA in situ) PMID:16407236; (TS28, immunohistochemistry) PMID:16407236; 1 more
- Mgl2: (TS28, RT-PCR) PMID:12016228
- Ptgir: (TS28, RT-PCR)
- Evl: (TS28, western) PMID:10069337
- Cbr3: (TS22, RNA in situ) PMID:12466854
- Rxfp1: (TS28, RT-PCR) PMID:15256493
- Rwdd2b: (TS28, RT-PCR) PMID:10729227
- Akt3: (TS28, RT-PCR) PMID:12783884; (TS27, western) PMID:16287854
- Amy: (TS28, RT-PCR)
- Snca: (TS28, northern) PMID:9601701
- Slc37a4: (TS28, northern) PMID:9822626
- Cpne5: (TS28, western) PMID:18614158
- Rock1: (TS28, northern) PMID:8772201
- Rcan3: (TS28, RT-PCR) PMID:28077597; (TS28, northern) PMID:11080588
- Ptk2: (TS28, RT-PCR); (TS28, immunohistochemistry) PMID:28153048; 2 more
- Mapk8ip3: (TS28, northern) PMID:10629060
- Tbxa2r (thromboxane A2 receptor): (TS28, RT-PCR)
- Tmod1: (TS28, knock-in reporter) PMID:25721257; (TS23, immunohistochemistry) PMID:20368620
- Itga4: (TS22, immunohistochemistry) PMID:15739233; (TS20, RNA in situ) PMID:8522070; 2 more
- Mir7-2: (TS28, northern) PMID:29887379
- Cplx2: (TS24, RNA in situ) PMID:15226823
- Hspa1l: (TS28, RT-PCR)
- Adm: (TS23, immunohistochemistry) PMID:9724050; (TS22, immunohistochemistry) PMID:9724050; 4 more
- Aldoa (aldolase A, fructose-bisphosphate): (TS22, RNA in situ) PMID:17626619
- Zfp36l2: (TS28, northern) PMID:19633199
- Fgf6: (TS20, RNA in situ) PMID:8344469; (TS28, RT-PCR) PMID:9284044; 2 more
- Hoxc8: (TS28, RT-PCR)
- Ptch1: (TS28, northern) PMID:8595881
- Vgll2: (TS28, northern) PMID:14516696
- Crk: (TS28, RNase protection) PMID:12894221; (TS28, RT-PCR) PMID:12894221
- Ece2 (endothelin converting enzyme 2): (TS28, northern) PMID:10811845
- Emg1: (TS28, northern) PMID:20858271
- Cnot7: (TS28, western) PMID:21741365
- Znhit2: (TS25, RNA in situ) PMID:10602999
- Cd47: (TS28, RT-PCR)
- Nme4: (TS28, western) PMID:24587121; (TS28, RT-PCR) PMID:24587121
- Fhl2: (TS28, knock-in reporter) PMID:20013826; (TS28, western) PMID:23341242; 1 more
- Pcna: (TS24, western) PMID:16236758
- Trim72 (tripartite motif-containing 72): (TS24, western) PMID:20139895; (TS25, western) PMID:20139895; 5 more
- Rcor2: (TS24, RNA in situ) PMID:15226823
- Trpc4: (TS27, RT-PCR) PMID:22411552
- Cnot8: (TS28, western) PMID:21741365
- Eid2: (TS28, northern) PMID:14585496
- Trarg1 (trafficking regulator of GLUT4 (SLC2A4) 1): (TS28, RT-PCR) PMID:17689857
- Azgp1 (alpha-2-glycoprotein 1, zinc): (TS28, RT-PCR)
- Adgrb2: (TS28, knock-in reporter)
- Nfia (nuclear factor I/A): (TS20, RNA in situ) PMID:9056636; (TS22, RNA in situ) PMID:9056636; 1 more
- Thbs2: (TS24, RNA in situ) PMID:8400410
- Dnmt3b: (TS28, northern) PMID:12801642; (TS28, northern) PMID:9662389
- Szt2: (TS28, northern) PMID:19624305
- Mims2: (TS28, RT-PCR) PMID:30366982
- Ncoa4: (TS28, western) PMID:20354146; (TS28, immunohistochemistry) PMID:20354146
- Ramp1 (receptor (calcitonin) activity modifying protein 1): (TS28, northern) PMID:10854696
- Has2: (TS28, northern) PMID:8798545
- Irak1bp1: (TS28, northern) PMID:11096118
- Actn2: (TS28, RT-PCR) PMID:15072553; (TS23, immunohistochemistry) PMID:20368620
- Gpx1 (glutathione peroxidase 1): (TS28, RT-PCR) PMID:32152094; (TS26, RT-PCR) PMID:32152094
- Gaa: (TS28, RNA in situ) PMID:10233847; (TS28, northern) PMID:10233847; 1 more
- Rfc3: (TS24, RNA in situ) PMID:15226823
- Etfb: (TS28, western) PMID:35727412
- Mmp21 (matrix metallopeptidase 21): (TS28, RT-PCR) PMID:14691307
- Cfap410 (cilia and flagella associated protein 410): (TS22, RNA in situ) PMID:12466854
- Ranbp1: (TS28, RT-PCR) PMID:14614146
- Synj2: (TS28, RT-PCR) PMID:9442075
- Rcan2: (TS28, RT-PCR) PMID:28077597
- Ano5: (TS28, western) PMID:17418107
- Usp42: (TS28, northern) PMID:16904385
- Drd4: (TS28, RT-PCR)
- Pou6f1: (TS28, northern) PMID:8463278
- Nfib: (TS28, northern) PMID:9056636
- Med1: (TS28, northern) PMID:12093747; (TS28, northern) PMID:9325263
- Ramp2: (TS28, northern) PMID:10854696
- Gfra2 (glial cell line derived neurotrophic factor family receptor alpha 2): (TS28, northern) PMID:9452475
- Trim71: (TS28, western) PMID:20824311
- Lats2: (TS28, RT-PCR); (TS28, knock-in reporter)
- Rapgef1: (TS26, RT-PCR) PMID:39141165; (TS28, RT-PCR) PMID:39141165
- Tubb5: (TS28, RT-PCR)
- Ndrg2: (TS25, immunohistochemistry) PMID:16520977; (TS22, immunohistochemistry) PMID:16520977
- Gpr139: (TS28, RT-PCR) PMID:16378626
- Cyp1b1: (TS28, RT-PCR) PMID:12745259; (TS28, RT-PCR) PMID:15752708
- Tle2: (TS28, northern) PMID:11486032
- Klf6: (TS28, northern) PMID:10570007
- Drd3: (TS28, RT-PCR)
- Timeless: (TS28, northern) PMID:9856465; (TS28, northern) PMID:9891984; 1 more
- Mapk8: (TS28, northern) PMID:10230788; (TS28, western) PMID:28153048
- Tbx1 (T-box 1): (TS20, RNA in situ) PMID:18816853; (TS28, RT-PCR) PMID:14614146; 1 more
- Fyn: (TS28, northern) PMID:8570184
- Nrap: (TS24, RT-PCR) PMID:18792955; (TS28, RT-PCR) PMID:18792955; 2 more
- Dglucy: (TS28, western) PMID:28266638; (TS28, RT-PCR) PMID:28266638
- Gtf2i: (TS28, northern) PMID:9521869
- Sod1: (TS22, RNA in situ) PMID:12466854
- Xiap: (TS28, RT-PCR)
- Ubr1: (TS28, northern) PMID:9653112
- Foxo1: (TS20, knock-in reporter) PMID:21397048; (TS22, knock-in reporter) PMID:21397048; 1 more
- Vps39: (TS28, northern) PMID:20961651
- Itpr3: (TS28, RT-PCR) PMID:11860456
- Gm2a: (TS28, northern) PMID:7713516
- Myl6: (TS28, RT-PCR)
- Trpc3: (TS27, RT-PCR) PMID:22411552
- Coro1b: (TS28, northern) PMID:9778037
- Tmsb15b1: (TS28, RT-PCR) PMID:19233202
- Tjp1: (TS28, RT-PCR)
- Lrrfip1: (TS28, RT-PCR) PMID:26586428; (TS26, RT-PCR) PMID:26586428
- Cs (citrate synthase): (TS22, RNA in situ) PMID:17626619
- Hk1: (TS26, RT-PCR) PMID:32152094; (TS22, RNA in situ) PMID:17626619; 1 more
- Sypl2: (TS27, RT-PCR) PMID:22411552
- Cdon (cell adhesion associated, oncogene regulated): (TS23, RNA in situ) PMID:10974670
- Sbf2: (TS28, northern) PMID:16750429
- Memo1: (TS22, RNA in situ) PMID:12466854
- Arl15: (TS28, western) PMID:37773757
- Csrp2: (TS28, northern) PMID:9815145
- E2f5: (TS23, RNA in situ) PMID:9376316
- Tceal7: (TS21, RNA in situ) PMID:33100228
- Setd4: (TS22, RNA in situ) PMID:12466854
- Cd38: (TS28, RT-PCR)
- Ppia: (TS28, northern) PMID:9559670
- Myh4: (TS27, RT-PCR) PMID:16124007; (TS28, western) PMID:11029314; 4 more
- Slc22a26: (TS28, RT-PCR) PMID:19417012
- Dcx: (TS22, RNA in situ) PMID:16869982
- Tcf25: (TS22, RNA in situ) PMID:12107429
- Wnt3: (TS28, RT-PCR)
- Skint5: (TS28, RT-PCR) PMID:18408721
- Cnot10: (TS28, western) PMID:21741365
- Mir128-2: (TS28, RT-PCR) PMID:29453456
- Ebf3: (TS26, RT-PCR) PMID:24786561; (TS28, northern) PMID:9389446; 1 more
- Ptger1: (TS28, RT-PCR)
- Art5 (ADP-ribosyltransferase 5): (TS28, RT-PCR) PMID:11587854; (TS28, northern) PMID:11587854
- Smn1: (TS28, northern) PMID:9070939; (TS28, northern) PMID:9434164; 2 more
- Bgn: (TS28, northern) PMID:11152695
- Cstb: (TS22, RNA in situ) PMID:12466854
- Rbp7 (retinol binding protein 7, cellular): (TS22, RNA in situ) PMID:11022035
- Pald1 (phosphatase domain containing, paladin 1): (TS28, knock-in reporter) PMID:22354871
- Acadm: (TS28, western) PMID:35727412; (TS28, northern) PMID:10754102
- Sh3bgr: (TS20, RNA in situ) PMID:10640719; (TS28, northern) PMID:10640719; 1 more
- Cdc42: (TS28, RT-PCR)
- Mki67: (TS28, northern) PMID:9196061
- Homer3: (TS22, RNA in situ) PMID:32070057; (TS22, immunohistochemistry) PMID:32070057
- Myoparr: (TS22, RT-PCR) PMID:30622218; (TS20, RT-PCR) PMID:30622218
- Bclaf1: (TS26, RT-PCR) PMID:26586428
- Nit1: (TS21, immunohistochemistry) PMID:16864578
- Tmpo: (TS28, RT-PCR)
- Sostdc1: (TS28, knock-in reporter) PMID:23994639; (TS28, RT-PCR) PMID:12617826
- Tcirg1: (TS28, RT-PCR) PMID:10702241; (TS28, northern) PMID:10722719
- Cldn5: (TS28, northern) PMID:9192844; (TS28, RT-PCR) PMID:14614146
- Mir675: (TS28, northern) PMID:24532688; (TS28, RT-PCR) PMID:24532688
- Tank: (TS28, RT-PCR)
- Hspg2: (TS28, RT-PCR); (TS28, RT-PCR) PMID:9337134
- Mtor: (TS28, RT-PCR) PMID:28077597; (TS28, western) PMID:28077597
- Rps29: (TS28, RT-PCR)
- Cilp: (TS28, RT-PCR) PMID:21880736
- Aldh1a3: (TS20, RNA in situ) PMID:11744377; (TS22, RNA in situ) PMID:11744377; 1 more
- Mb: (TS20, RNA in situ) PMID:16899760
- Cdkn2c: (TS28, northern) PMID:9244355
- Phpt1: (TS28, immunohistochemistry) PMID:19396692; (TS22, immunohistochemistry) PMID:19396692
- Pkn2: (TS28, northern) PMID:8910519
- Lrrk1: (TS28, northern) PMID:18045479
- Tmsb4x: (TS28, RT-PCR) PMID:19233202; (TS20, RNA in situ) PMID:7739809
- Wnt3a: (TS28, RT-PCR)
- Wnt4: (TS28, RT-PCR) PMID:21574244
- Tceal8: (TS21, RNA in situ) PMID:33100228
- Idh3a: (TS22, RNA in situ) PMID:17626619
- Pstpip1: (TS28, northern) PMID:9265651
- Lpar1: (TS28, northern) PMID:11313151; (TS28, RT-PCR)
- Rgma: (TS27, northern) PMID:14749425
- Tpi1: (TS22, RNA in situ) PMID:17626619
- Sox4: (TS28, RT-PCR)
